nucleoside triphosphate metabolic process
Saccharomyces cerevisiae S288C, Gene Ontology annotations

The chemical reactions and pathways involving a nucleoside triphosphate, a compound consisting of a nucleobase linked to a deoxyribose or ribose sugar esterified with triphosphate on the sugar.

Identifier: GO:0009141
Synonyms: nucleoside triphosphate metabolism
Parent terms: is a phosphorus metabolic process
Child terms with annotated genes: nucleoside triphosphate biosynthetic process (28); nucleoside triphosphate catabolic process (1); ATP metabolic process (48); CTP metabolic process (6); GTP metabolic process (5); ITP metabolic process (1); UTP metabolic process (1)
Aspect: biological process
Evidence codes: IBA biological aspect of ancestor; IMP mutant phenotype

Genes annotated directly (2):
- NPP1 (nucleotide diphosphatase/phosphodiesterase NPP1): involved in, IMP PMID:16278456; IBA
- NPP2 (nucleotide diphosphatase/phosphodiesterase NPP2): involved in, IMP PMID:16278456; IBA

Further genes annotated to more specific terms (59):
- ATP19 (F1F0 ATP synthase subunit k)
- GLK1 (glucokinase)
- ATP7 (F1F0 ATP synthase subunit d)
- TDH2 (glyceraldehyde-3-phosphate dehydrogenase (phosphorylating) TDH2)
- HXK1 (hexokinase 1)
- TIM11 (F1F0 ATP synthase subunit e)
- CDC19 (pyruvate kinase CDC19)
- GPM1 (phosphoglycerate mutase GPM1)
- ADK2 (adenylate kinase ADK2)
- NCA3 (SUN family protein NCA3)
- URA8 (CTP synthase URA8)
- PFK2 (6-phosphofructokinase subunit beta)
- URK1 (uridine kinase URK1)
- OLI1 (F0 ATP synthase subunit c)
- IMD3 (IMP dehydrogenase IMD3)
- ENO1 (phosphopyruvate hydratase ENO1)
- NGK1 (hexokinase)
- ADK1 (adenylate kinase ADK1)
- TPI1 (triose-phosphate isomerase TPI1)
- CDC48 (AAA family ATPase CDC48)
- PGI1 (glucose-6-phosphate isomerase)
- ATP17 (F1F0 ATP synthase subunit f)
- ATP6 (F1F0 ATP synthase subunit a)
- ATP2 (F1F0 ATP synthase subunit beta)
- ERR3 (phosphopyruvate hydratase ERR3)
- ATP16 (F1F0 ATP synthase subunit delta)
- TDH3 (glyceraldehyde-3-phosphate dehydrogenase (phosphorylating) TDH3)
- ATP3 (F1F0 ATP synthase subunit gamma)
- ATP4 (F1F0 ATP synthase subunit 4)
- HAM1 (nucleoside triphosphate pyrophosphohydrolase HAM1)
- IMD2 (IMP dehydrogenase IMD2)
- YNK1 (nucleoside diphosphate kinase)
- HXK2 (hexokinase 2)
- ATP14 (F1F0 ATP synthase subunit h)
- URA7 (CTP synthase URA7)
- YND1 (apyrase)
- FBP1 (fructose 1,6-bisphosphate 1-phosphatase)
- GPM2 (phosphoglycerate mutase family protein GPM2)
- ERR2 (phosphopyruvate hydratase ERR2)
- ATP5 (F1F0 ATP synthase subunit 5)
- TDH1 (glyceraldehyde-3-phosphate dehydrogenase (phosphorylating) TDH1)
- PYK2 (pyruvate kinase PYK2)
- ERR1 (phosphopyruvate hydratase ERR1)
- PFK1 (6-phosphofructokinase subunit alpha)
- ATP8 (F1F0 ATP synthase subunit 8)
- VMA2 (H(+)-transporting V1 sector ATPase subunit B)
- ATP20 (F1F0 ATP synthase subunit g)
- ATP15 (F1F0 ATP synthase subunit epsilon)
- IMD4 (IMP dehydrogenase IMD4)
- DAS2 (putative uridine kinase DAS2)
- ATP1 (F1F0 ATP synthase subunit alpha)
- PGK1 (phosphoglycerate kinase)
- ATP18 (F1F0 ATP synthase subunit i)
- ENO2 (phosphopyruvate hydratase ENO2)
- MCO10 (Mco10p)
- GPM3 (phosphoglycerate mutase family protein GPM3)
- EMI2 (putative glucokinase)
- FBA1 (fructose-bisphosphate aldolase FBA1)
- VMA1 (H(+)-transporting V1 sector ATPase subunit A)
